MP_MEIBOMIAN_GLAND_ATROPHY
Mus musculus, MSigDB 2026.2.Mm, Mammalian Phenotype Ontology

acquired diminution of the size of the sebaceous glands embedded in the tarsal plate of each eyelid, associated with wasting as from death and reabsorption of cells, diminished cellular proliferation, decreased cellular volume, pressure, ischemia, malnutrition, reduced function or malfunction, or hormonal changes

Exact source: MP:0001345

Members (5):
- Bmal1 (basic helix-loop-helix ARNT like 1)
- Hr (Hr, lysine demethylase and nuclear receptor corepressor)
- Hsd3b6 (hydroxy-delta-5-steroid dehydrogenase, 3 beta- and steroid delta-isomerase 6)
- Scd1 (stearoyl-Coenzyme A desaturase 1)
- Soat1 (sterol O-acyltransferase 1)
